Disease: Acrania
Species: Homo sapiens
Database: DisGeNET, all sources
UMLS: C0702169
Class: Congenital Abnormality

Score 0.3 or more (28):
- NAT2 (N-acetyltransferase 2)
- BHMT (betaine--homocysteine S-methyltransferase)
- CSF2 (colony stimulating factor 2)
- CYP1A2 (cytochrome P450 family 1 subfamily A member 2)
- FOLR1 (folate receptor alpha)
- FOLR2 (folate receptor beta)
- GLI3 (GLI family zinc finger 3)
- IFNG (interferon gamma)
- INS (insulin)
- MTHFD1 (methylenetetrahydrofolate dehydrogenase, cyclohydrolase and formyltetrahydrofolate synthetase 1)
- MTHFR (methylenetetrahydrofolate reductase)
- NPY1R (neuropeptide Y receptor Y1)
- PAX3 (paired box 3)
- PRSS8 (serine protease 8)
- PYY (peptide YY)
- RRM1 (ribonucleotide reductase catalytic subunit M1)
- CCL2 (C-C motif chemokine ligand 2)
- SKI (SKI proto-oncogene)
- TBXT (T-box transcription factor T)
- ZIC2 (Zic family zinc finger 2)
- SPINT2 (serine peptidase inhibitor, Kunitz type 2)
- CECR2 (CECR2 histone acetyl-lysine reader)
- GHRL (ghrelin and obestatin prepropeptide)
- VANGL2 (VANGL planar cell polarity protein 2)
- GRHL3 (grainyhead like transcription factor 3)
- FUZ (fuzzy planar cell polarity protein)
- VANGL1 (VANGL planar cell polarity protein 1)
- ZIC5 (Zic family zinc finger 5)

Score below 0.1, mostly text-mined (3):
ALX1, TRAF4, RAB11FIP3
